# Dysesthesia

Organism: Homo sapiens
Source: DisGeNET, all sources
Class: Disease or Syndrome

Score 0.3 or more (2):
PMP22 INS

Score 0.1 to 0.3 (16):
- FMR1 (fragile X messenger ribonucleoprotein 1)
- GABRG2 (gamma-aminobutyric acid type A receptor subunit gamma2)
- GRIN2A (glutamate ionotropic receptor NMDA type subunit 2A)
- KCNQ2 (potassium voltage-gated channel subfamily Q member 2)
- KCNQ3 (potassium voltage-gated channel subfamily Q member 3)
- RELA (RELA proto-oncogene, NF-kB subunit)
- SCN2A (sodium voltage-gated channel alpha subunit 2)
- SCN4A (sodium voltage-gated channel alpha subunit 4)
- SCN8A (sodium voltage-gated channel alpha subunit 8)
- SPTLC2 (serine palmitoyltransferase long chain base subunit 2)
- DKK1 (dickkopf Wnt signaling pathway inhibitor 1)
- SRPX2 (sushi repeat containing protein X-linked 2)
- NLRC4 (NLR family CARD domain containing 4)
- ZFTA (zinc finger translocation associated)
- PRRT2 (proline rich transmembrane protein 2)
- NLRP3 (NLR family pyrin domain containing 3)

Score below 0.1, mostly text-mined (4):
PRNP, ARID1B, METTL4, ZPLD1

UMLS: C0392699
